Transcription factor: GCM2 (GCM transcription factor 2)
Species: Homo sapiens
Database: ChEA3 tissue library, fibroblast
Content: genes co-expressed with the factor in samples of this tissue

Co-expressed genes (300):
RP11-426K3.1, UHRF2P1, RP4-800M22.2, HMGB3P4, RP11-500G9.1, IL9RP4, RP11-96J19.1, GTF3AP2, CTD-2298J14.1, SLC25A6P3, AMD1P1, ZFP90, AIFM1P1, TPTE2P5, MAPK6P3, CAPN9, RP11-511H9.3, ARRDC3, TPT1P8, ZNF402P, PPP1R3E, TRIM37, CH17-13I23.1, PPP4R1L, RP1-37M3.8,
TSSK4, BCO2, RPL12P23, AD000671.6, RPL36AP48, RP11-1319K7.1, RP11-195E2.2, HSPA8P16, CTC-278L1.1, RP1-223D17.1, SNRPGP3, C1orf226, WDR35, ABTB2, RP11-795F19.5, RPL7AP58, SLC30A4, OR7E66P, IRF2BP2, PRR13P2, RP11-453D16.2, ANKRD28, RPL7P52, RP5-1120P11.4, HCFC2,
CLDN18, IL17RB, RP11-677M14.6, GLRA2, MAP2, SFR1P1, OTUD3, SMIM1, CASZ1, RP11-514P8.7, ZSCAN20, ZNF343, FCF1P5, ARHGEF6, FAM78B, SPDYE8, ZNF776, RP11-49K24.5, CYCSP24, ZNF146, RP11-571F15.2, MC5R, SNRPGP5, HNRNPA1P70, SEC14L1P1,
RP11-305O4.2, AP4B1, RPL7P49, MID1, EGLN3P1, SNX21, AC027612.3, HNRNPA1P24, RP11-295B17.6, RP11-421N8.1, SLC25A1P5, BLOC1S3, RP11-345K20.2, LMLN, SNTG2, TMEM254, HBP1, GPS2P1, RNF32, BANF2, AP3M1, RPSAP27, FAM149A, SLC10A7, ZNF234,
RP11-341D18.6, TUBA3E, NBPF22P, FER1L6, FOXP2, MTHFD2P4, MTND5P9, KLHDC8B, NAT1, SNRPCP20, KIZ, AC090453.1, CYP4F30P, RAB33B, ASS1P11, PER3, RP11-79P5.10, RPL21P65, RP11-529A4.4, SNRPEP6, RPL23P2, GARNL3, FAN1, ABCF1, GOLPH3L,
ZNF75D, RP11-153M7.1, ATP5PDP2, LYST, HMGB3P27, RPL7P61, MLLT10, USP2, PRORY, ARG1, EP400P1, DDX49, BBOF1, PIWIL3, RAB30, KLHL28, TMED11P, FOXRED1, SLC17A4, PECR, TUBG2, RPL7P53, PEDS1, ZNF223, AC004951.5,
ARMC7, HNRNPA1P43, RP11-113K21.1, PDE8B, STK24P1, COG2, RP11-445P17.6, CCSAP, ERICH3, RPL6P30, TMEM39A, ATR, ZNF700, ZNF542P, ZYG11B, CABCOCO1, ZC3H11A, AMER2, RPS12P27, UFSP2, ZNF420, RARS2, PABPN1L, ZNF426, DHODH,
SPDYE9, AL354822.1, GPATCH1, C17orf107, TLK2, RPS4XP20, ELL2P1, SIRT4, RP11-708H21.1, KBTBD11-OT1, POMK, PSTK, RTL10, PIGFP1, ZBTB41, SETMAR, NT5DC1, CCDC22, RP11-430C1.2, ANGPTL3, RFT1, NOL11, TDRD1, RAB22A, RPL34P6,
SOD2, SPDYE11, DPYSL2, EIF1P5, SLC25A28, ATXN7L1, WDR12, ENPP7P1, RWDD2B, ABCA10, ITSN2, HSD17B11, ALDH7A1, ABCF2P1, LAP3P2, HNRNPA1P51, ZNF502, SLC35C1, ADAR, ZP2, SLC68A2P, RPL36AP15, LGALSL, SENP5, SH2D1A,
NBEAL1, SPSB4, RTN4IP1, ZC3H11B, NKAPL, ARL13B, NPIPB6, RPS3AP54, IGFLR1, CALML4, LARP4B, NDRG4, CRLF3, TATDN3, KLHL24, RP11-467J12.4, HTR1B, MTF1, PRH1, DNAH7, SUCLA2P1, SAXO6, ERO1B, ENPP7P10, RSPRY1,
ADGRA3, THAP6, PIBF1, SFXN2, MTHFSD, DPP3, CDC23, ARMC8, LACTB2, RPL35P1, RGSL1, RBM47, AC006116.27, SLC5A2, NOL9, SEC63, PDZRN3, GJD4, NAPB, SULT1A3, OR7E163P, PPIEL, AF224669.3, GPX7, NOL8,
NNT, ANO7L1, IL2, RMDN1, HNRNPA1P44, ZBTB6, KCNK12, NSD3, BBS4, THEMIS2, EIF4ENIF1, KCNA1, RP11-641C17.1, GSTO2, RP11-1280N14.3, RP11-241J12.3, TENT5A, ADNP, TAF7, VPS54, RP11-165N19.2, HNRNPKP2, ZNF516, RPEL1, EIF3M
